human immunodeficiency virus infectious disease
Homo sapiens, Rat Genome Database disease ontology annotations

A viral infectious disease that results in destruction of immune system, leading to life-threatening opportunistic infections and cancers, has material basis in Human immunodeficiency virus 1 (Lentivirus humimdef1) or Human immunodeficiency virus 2 (Lentivirus humimdef2), which are transmitted by sexual contact, transmitted by transfer of blood, semen, vaginal fluid, pre-ejaculate, or breast milk, transmitted by congenital method, and transmitted by contaminated needles. The virus infects helper T cells (CD4+ T cells) which are directly or indirectly destroyed, macrophages, and dendritic cells. The infection has symptom diarrhea, has symptom fatigue, has symptom fever, has symptom vaginal yeast infection, has symptom headache, has symptom mouth sores, has symptom muscle aches, has symptom sore throat, and has symptom swollen lymph glands.

Identifier: DOID:526
Synonyms: HIV Infection; HIV Infections; HTLV-III Infection; HTLV III Infections; HTLV-III-LAV Infection; T lymphotropic virus type III infections, human
Parent terms: is a primary immunodeficiency disease; is a Viral Sexually Transmitted Diseases; is a Lentivirus Infections
Child terms with annotated genes: acquired immunodeficiency syndrome (48); HIV Wasting Syndrome (4); HIV Seropositivity (11); HIV-Associated Lipodystrophy Syndrome (6); HIV Encephalitis (6)
Evidence codes: EXP inferred from experiment; HEP high-throughput expression pattern; IAGP association of genotype and phenotype; IDA direct assay; IEP expression pattern; ISO sequence orthology

Genes annotated directly (165):
- GRPEL1: EXP from CTD PMID:15308739
- PSMD8: EXP from CTD PMID:15308739
- SRSF1: EXP from CTD PMID:15308739
- IL17D: severity, HEP PMID:28592538
- RAB32: EXP from CTD PMID:15308739
- IL18: IEP PMID:27927859 | treatment, IEP PMID:27927859
- PSMA4 (proteasome 20S subunit alpha 4): EXP from CTD PMID:15308739
- CD68: disease progression, IEP PMID:22797933
- HLA-C (major histocompatibility complex, class I, C): EXP from CTD; IAGP from ClinVar | susceptibility, IAGP from OMIM; IAGP PMID:28244954
- IL27: IEP PMID:24816922 | ameliorates, IEP PMID:28338007
- PRPF8: EXP from CTD PMID:15308739
- U2AF1: EXP from CTD PMID:15308739
- RAN: EXP from CTD PMID:15308739
- MKI67: IDA PMID:21576701
- PSMB10: EXP from CTD PMID:15308739
- IL2RA: EXP from CTD PMID:12878215
- EIF3B: EXP from CTD PMID:15308739
- HSPA9: EXP from CTD PMID:15308739
- ALB: EXP from CTD PMID:16903978
- PPIA: disease progression, IAGP PMID:17590083
- PSMD6: EXP from CTD PMID:15308739
- CR2: IEP PMID:8442917
- HLA-DQB1: IAGP PMID:18427198; IAGP PMID:20345872
- CDC42 (cell division cycle 42): EXP from CTD PMID:15308739
- NUP88: EXP from CTD PMID:15308739
- IL6: IEP PMID:1768380
- DNAJC7: EXP from CTD PMID:15308739
- ABCB1: ISO PMID:24472536 | severity, IEP PMID:27334660 | treatment, IAGP PMID:23133441
- PSMA6: EXP from CTD PMID:15308739
- FCGR3A: susceptibility, IAGP PMID:21187939
- CX3CR1: EXP from CTD; IAGP from OMIM
- TNF: IEP PMID:1768380
- IFNG: EXP from CTD PMID:10202824; IAGP from OMIM
- ALYREF: EXP from CTD PMID:15308739
- SRF: EXP from CTD PMID:15308739
- SLC11A1: EXP from CTD PMID:16597321
- ATM: IEP PMID:31781094
- PSMB4: EXP from CTD PMID:15308739
- EIF4A1: EXP from CTD PMID:15308739
- HP: EXP from CTD PMID:16597321
- LEPR: IEP PMID:12100031
- PDCD1: IEP PMID:30161254
- CCL3L1: EXP from CTD | susceptibility, IAGP from OMIM
- MYH9: ISO PMID:22313957
- ARAP3: EXP from CTD PMID:15308739
- HLA-DQA1: IAGP PMID:18427198
- CD209: EXP from CTD PMID:15564514; IAGP from ClinVar | susceptibility, IAGP from OMIM
- PSMC3: EXP from CTD PMID:15308739
- CD274: IEP PMID:30161254; IEP PMID:30236481
- STING1: IEP PMID:24367701
- HSPD1: EXP from CTD PMID:15308739
- PSME3: EXP from CTD PMID:15308739
- KPNB1: EXP from CTD PMID:15308739
- PSME1: EXP from CTD PMID:15308739
- NUTF2: EXP from CTD PMID:15308739
- MAZ: EXP from CTD PMID:15308739
- SERPINA1: EXP from CTD PMID:17448989 | susceptibility, IAGP PMID:24122823
- CDKN1A: EXP from CTD PMID:12878215
- CCL4L2: disease progression, IAGP PMID:19279442
- LYN: EXP from CTD PMID:15308739
- IL10: EXP from CTD PMID:10202824 | susceptibility, IAGP from OMIM | treatment, IEP PMID:10666520
- BIRC3: EXP from CTD PMID:12878215
- MDM2: EXP from CTD PMID:12878215
- HSP90AB1: EXP from CTD PMID:15308739
- PRF1: IAGP PMID:21157294; IEP PMID:20523897
- CCT7: EXP from CTD PMID:15308739
- TAF9: EXP from CTD PMID:15308739
- CXCR1: EXP from CTD; IAGP from ClinVar; IAGP from OMIM; 2 more
- ARHGDIB (Rho GDP dissociation inhibitor beta): EXP from CTD PMID:15308739
- LCK (LCK proto-oncogene, Src family tyrosine kinase): ISO PMID:16828835
- CXCL8: IEP PMID:21303360; IEP PMID:31217522
- ABCE1: IAGP PMID:19657357
- IL2: EXP from CTD PMID:12878215
- IL21R: IDA PMID:22530560
- CCR2: EXP from CTD | susceptibility, IAGP from OMIM
- CD163: exacerbates, IEP PMID:23916293 | treatment, IEP PMID:24594990
- IPO7: EXP from CTD PMID:15308739
- EIF6: EXP from CTD PMID:15308739
- HLA-B: EXP from CTD PMID:17496894 | susceptibility, IAGP PMID:28244954
- SOCS1: IEP PMID:16878360
- APOA1: EXP from CTD PMID:12646808
- HSPB1: EXP from CTD PMID:12878215
- HSP90AA1: EXP from CTD PMID:12878215
- PSMD3: EXP from CTD PMID:15308739
- CCL2: EXP from CTD; IAGP from OMIM; IEP PMID:27246604
- HDGF: EXP from CTD PMID:15308739
- GC (GC vitamin D binding protein): disease progression, IAGP PMID:2883392
- YY1: EXP from CTD PMID:15308739
- MAP2: ISO PMID:19966940
- CCL5: EXP from CTD; IAGP from OMIM
- FAS: IDA PMID:10200468
- ADRB2: EXP from CTD PMID:27400929
- CCL11: EXP from CTD; IAGP from OMIM; IEP PMID:27246604
- COPS6: EXP from CTD PMID:15308739
- PSMD13: EXP from CTD PMID:15308739
- RANBP1: EXP from CTD PMID:15308739
- CCT3: EXP from CTD PMID:15308739
- SOCS3: IEP PMID:16878360
- AICDA: IEP PMID:30219203
- IL21: IEP PMID:22948268
- EPHB2: IEP PMID:23314923
- CLIC1: EXP from CTD PMID:15308739
- IL15: IEP PMID:20028198
- MBL2: EXP from CTD PMID:16960176 | severity, IAGP PMID:19796822
- ARHGDIA: EXP from CTD PMID:15308739
- VDR: IAGP PMID:18712587
- HLA-DRB1: IAGP PMID:20345872 | disease progression, IAGP PMID:21257739 | susceptibility, IAGP PMID:28244954
- SNRPD3 (small nuclear ribonucleoprotein D3 polypeptide): EXP from CTD PMID:15308739
- DDX3X: EXP from CTD PMID:24183723
- NEFM (neurofilament medium chain): IDA PMID:26033855
- CXCL12: EXP from CTD; IAGP from ClinVar; IAGP from OMIM; 1 more
- CCT5: EXP from CTD PMID:15308739
- IL32: IEP PMID:18329725
- KIR3DL1: EXP from CTD PMID:17496894 | susceptibility, IAGP PMID:31863692
- HLA-DRA (major histocompatibility complex, class II, DR alpha): IEP PMID:21427211
- TLR3: EXP from CTD; IAGP from ClinVar PMID:17872438; IAGP from ClinVar PMID:25741868; 1 more | susceptibility, IAGP from OMIM
- SELP (selectin P): IEP PMID:22156911
- OPRM1: ISO PMID:17553897
- BAX: EXP from CTD PMID:12878215
- TREM1: IEP PMID:31260499
- OGG1: EXP from CTD PMID:29709520
- CRP: disease progression, IDA PMID:22448211
- ARHGAP4: EXP from CTD PMID:15308739
- KMT2E (lysine methyltransferase 2E (inactive)): IEP PMID:16046540
- SFPQ: EXP from CTD PMID:15308739
- FCER2: EXP from CTD PMID:11500085
- ODC1: EXP from CTD PMID:12878215
- TRIM5: EXP from CTD PMID:15249687
- EIF4EBP1: EXP from CTD PMID:15308739
- ILF2: EXP from CTD PMID:15308739
- HSPH1: EXP from CTD PMID:15308739
- CD28: EXP from CTD PMID:7492435
- C3: IEP PMID:7561187
- SRSF9: EXP from CTD PMID:15308739
- SIRT1: EXP from CTD PMID:19720090
- CCL4: susceptibility, IEP PMID:16250882
- CD40: IEP PMID:20559432
- CCR5: EXP from CTD; IEP PMID:16379602 | susceptibility, IAGP from OMIM
- CXCL10: IEP PMID:27246604
- EMG1: EXP from CTD PMID:15308739
- PLA2G2A: IAGP PMID:18096355
- GADD45A: EXP from CTD PMID:12878215
- RAB11B: EXP from CTD PMID:15308739
- BAG3: EXP from CTD PMID:17187345
- NEFL: treatment, IEP PMID:30005007
- PSME4: EXP from CTD PMID:15308739
- CYP2B6: treatment, IAGP PMID:18281305; IAGP PMID:21862974
- CCL3: EXP from CTD; IAGP from OMIM
- PLAUR: IEP PMID:21384094 | disease progression, IEP PMID:20229356
- PTCH1 (patched 1): EXP from CTD PMID:12878215
- CD40LG: IDA PMID:21177803
- SF3A3: EXP from CTD PMID:15308739
- PSMC5: EXP from CTD PMID:15308739
- CD8A: treatment, HEP PMID:29384862
- SIGMAR1: EXP from CTD PMID:16204638
- PSMA5: EXP from CTD PMID:15308739
- DDX1: EXP from CTD PMID:24183723
- PSME2: EXP from CTD PMID:15308739
- POMC: ISO PMID:20651230
- GTF3A: EXP from CTD PMID:15308739
- BIRC2 (baculoviral IAP repeat containing 2): EXP from CTD PMID:12878215
- TNFRSF8: EXP from CTD PMID:8811349
- CCR3: EXP from CTD PMID:10202824
- KIR3DS1: susceptibility, IAGP PMID:31863692
- PPIB: EXP from CTD PMID:15308739

Shown not to apply (1):
- MBL2 : no association, IAGP PMID:26348711

Further genes annotated to more specific terms (43):
- AGTR1 (angiotensin II receptor type 1)
- BACE1 (beta-secretase 1)
- SLC6A4 (solute carrier family 6 member 4)
- AGTR2 (angiotensin II receptor type 2)
- BST2 (bone marrow stromal cell antigen 2)
- TNFRSF1B (TNF receptor superfamily member 1B)
- MFN1 (mitofusin 1)
- NPHS1 (NPHS1 adhesion molecule, nephrin)
- PDGFB (platelet derived growth factor subunit B)
- ARHGAP44 (Rho GTPase activating protein 44)
- HLA-A (major histocompatibility complex, class I, A)
- OLIG2 (oligodendrocyte transcription factor 2)
- ADRB3 (adrenoceptor beta 3)
- EPO (erythropoietin)
- CD4 (CD4 molecule)
- IRS1 (insulin receptor substrate 1)
- ERCC2 (ERCC excision repair 2, TFIIH core complex helicase subunit)
- APP (amyloid beta precursor protein)
- APH1B (aph-1B gamma-secretase subunit)
- KIR2DS4 (killer cell immunoglobulin like receptor, two Ig domains and short cytoplasmic tail 4 (gene/pseudogene))
- TNFRSF1A (TNF receptor superfamily member 1A)
- IFNL4 (interferon lambda 4 (gene/pseudogene))
- NCR3 (natural cytotoxicity triggering receptor 3)
- ADIPOQ (adiponectin, C1Q and collagen domain containing)
- IGF2 (insulin like growth factor 2)
- KIR2DL1 (killer cell immunoglobulin like receptor, two Ig domains and long cytoplasmic tail 1)
- NCR1 (natural cytotoxicity triggering receptor 1)
- MMP1 (matrix metallopeptidase 1)
- INSR (insulin receptor)
- MTOR (mechanistic target of rapamycin kinase)
- KLRK1 (killer cell lectin like receptor K1)
- LMNA (lamin A/C)
- IL1B (interleukin 1 beta)
- NOTCH4 (notch receptor 4)
- BCL2 (BCL2 apoptosis regulator)
- IL1A (interleukin 1 alpha)
- CDK5 (cyclin dependent kinase 5)
- IDO1 (indoleamine 2,3-dioxygenase 1)
- NPY (neuropeptide Y)
- ZMPSTE24 (zinc metallopeptidase STE24)
- EGF (epidermal growth factor)
- IFNA1 (interferon alpha 1)
- CLEC4M (C-type lectin domain family 4 member M)
